# TELO2

Organism: Homo sapiens
Source: miEAA, miRTarBase mature

microRNAs (4):
- hsa-miR-1-3p
- hsa-miR-16-5p
- hsa-miR-30a-5p
- hsa-miR-93-5p
